Regulator (lncRNA or gene): TET3 (tet methylcytosine dioxygenase 3)
Species: Homo sapiens
Database: LncTarD

Positively regulated targets (1):
- HIF1A-AS1 (HIF1A antisense RNA 1): Liver fibrosis, cell proliferation(-);apoptosis process(+); PMID 25550811
